Compound: WAY-646232
Species: Homo sapiens
Database: Probes & Drugs

Targets (6):
- LMNA (lamin A/C): biochemical pActivity 4.75
- FFP: biochemical pActivity 4.5
- FTL (ferritin light chain): biochemical pActivity 5.15
- MAPK1 (mitogen-activated protein kinase 1): biochemical pActivity 6.9
- TSHR (thyroid stimulating hormone receptor): biochemical pActivity 4.4
- KDM4E (lysine demethylase 4E): biochemical pActivity 4.4
